# epilepsy, idiopathic generalized, susceptibility to, 14

Organism: Homo sapiens
Source: GenCC gene-disease validity submissions

Genes (1):
- SLC12A5 (solute carrier family 12 member 5): limited (autosomal dominant, Ambry Genetics); limited (autosomal dominant, PanelApp Australia) PMID:24668262 PMID:24928908

Shown not to apply (1):
- SLC12A5 : no known disease relationship (autosomal dominant, Illumina) PMID:12000122 PMID:15813942

Identifier: MONDO:0014734
